Organism: Homo sapiens
Source: TransmiR v3, ChIP-seq

Level 1: binding at a predicted promoter (38):
- hsa-mir-7854
- hsa-mir-6859-2
- hsa-mir-1302-3
- hsa-mir-8072
- hsa-mir-6748
- hsa-mir-6796
- hsa-mir-425
- hsa-mir-6504
- hsa-mir-1976
- hsa-mir-6132
- hsa-mir-4477b
- hsa-mir-6784
- hsa-mir-4669
- hsa-mir-1301
- hsa-mir-3128
- hsa-mir-12136
- hsa-mir-6800
- hsa-mir-4254
- hsa-mir-659
- hsa-mir-1302-10
- hsa-mir-191
- hsa-mir-642a
- hsa-mir-10396a
- hsa-mir-1909
- hsa-mir-6863
- hsa-mir-3648-2
- hsa-mir-4256
- hsa-mir-4521
- hsa-mir-5194
- hsa-mir-3605
- hsa-mir-4802
- hsa-mir-548aw
- hsa-mir-4513
- hsa-mir-5708
- hsa-mir-548s
- hsa-mir-8089
- hsa-mir-583
- hsa-mir-4477a

Level 2: binding at a promoter supported by high-throughput data (24):
hsa-mir-1180, hsa-mir-1226, hsa-mir-1273c, hsa-mir-1278, hsa-mir-3177, hsa-mir-4448, hsa-mir-4485, hsa-mir-4722, hsa-mir-4784, hsa-mir-4999, hsa-mir-576, hsa-mir-6084, hsa-mir-658, hsa-mir-6739, hsa-mir-6755, hsa-mir-6766, hsa-mir-6797, hsa-mir-6838, hsa-mir-6848, hsa-mir-6859-3, hsa-mir-6864, hsa-mir-6865, hsa-mir-6874, hsa-mir-6879

Transcription factor: SMARCA5 (SNF2 related chromatin remodeling ATPase 5)
